Disease: autosomal dominant nocturnal frontal lobe epilepsy 5
Species: Mus musculus
Database: Alliance of Genome Resources disease annotations
Description: An autosomal dominant nocturnal frontal lobe epilepsy that has material basis in heterozygous mutation in the KCNT1 gene on chromosome 9q34.
Identifier: DOID:0060686
Synonyms: ENFL5; Epilepsy, Nocturnal Frontal Lobe, 5; Epilepsy, Nocturnal Frontal Lobe, Type 5
Parent terms: is a autosomal dominant nocturnal frontal lobe epilepsy
Evidence codes: IEA electronic annotation

Associated genes (1):
- Kcnt1 (potassium channel, subfamily T, member 1): implicated via orthology, IEA based on KCNT1 (Hsa)
